ZNF71 (Homo sapiens): relations recorded in curated interaction databases

ZNF71 interacts with APOBEC3F (BioGRID) [PMID 33961781]; BYSL (IntAct/BioGRID) [PMID 32296183]; CENPI (IntAct/BioGRID) [PMID 28514442, 33961781]; CENPN (IntAct/BioGRID) [PMID 28514442, 33961781]; CENPU (IntAct/BioGRID) [PMID 28514442]; CSNK2B (IntAct/BioGRID) [PMID 21900206]; DDX27 (IntAct/BioGRID) [PMID 28514442, 33961781]; DDX31 (IntAct/BioGRID) [PMID 28514442, 33961781]; DHX30 (IntAct/BioGRID) [PMID 28514442]; DKC1 (IntAct/BioGRID) [PMID 28514442, 33961781]; DVL3 (IntAct/BioGRID) [PMID 32296183]; FBXO11 (IntAct/BioGRID) [PMID 28514442, 33961781]; FHL1 (BioGRID) [PMID 33961781]; FTSJ3 (IntAct/BioGRID) [PMID 28514442, 33961781]; FXR1 (IntAct/BioGRID) [PMID 32296183]; GAR1 (BioGRID) [PMID 33961781]; GZF1 (BioGRID) [PMID 33961781]; H1-1 (IntAct/BioGRID) [PMID 28514442, 33961781]; H1-6 (IntAct/BioGRID) [PMID 28514442, 33961781]; HNF4A (BIND) [PMID 14988562]; HNRNPUL1 (BIND) [PMID 9733834]; KDM1A (IntAct/BioGRID) [PMID 23455924]; KRI1 (BioGRID) [PMID 33961781]; KRR1 (BioGRID) [PMID 33961781]; LARP7 (BioGRID) [PMID 33961781].
ZNF71 interacts with LGALS14 (IntAct/BioGRID) [PMID 32296183]; MAK16 (BioGRID) [PMID 33961781]; MAP3K20 (IntAct/BioGRID) [PMID 28514442, 32296183, 33961781]; MFAP1 (IntAct/BioGRID) [PMID 32296183]; MRS2 (BioGRID) [PMID 33961781]; NOC3L (BioGRID) [PMID 33961781]; NOP53 (BioGRID) [PMID 33961781]; NVL (IntAct/BioGRID) [PMID 28514442, 33961781]; PAK1IP1 (BioGRID) [PMID 33961781]; PGRMC1 (IntAct/BioGRID) [PMID 32296183]; PHF1 (IntAct/BioGRID) [PMID 32296183]; PICK1 (IntAct/BioGRID) [PMID 32296183]; PLK1 (IntAct/BioGRID) [PMID 21900206]; POP1 (IntAct/BioGRID) [PMID 28514442]; PRKCZ (IntAct/BioGRID) [PMID 21900206]; PRPF31 (IntAct/BioGRID) [PMID 32296183]; PUM3 (IntAct/BioGRID) [PMID 28514442, 33961781]; PURA (BioGRID) [PMID 33961781]; PWP2 (IntAct/BioGRID) [PMID 28514442, 33961781]; RBM28 (BioGRID) [PMID 33961781]; RBM34 (BioGRID) [PMID 33961781]; RIN3 (IntAct/BioGRID) [PMID 25814554]; RPF2 (BioGRID) [PMID 33961781]; RPL17 (IntAct/BioGRID) [PMID 28514442, 33961781]; RPL18A (IntAct/BioGRID) [PMID 28514442].
ZNF71 interacts with RPL26L1 (IntAct/BioGRID) [PMID 28514442]; RPL36AL (IntAct/BioGRID) [PMID 28514442, 33961781]; RPS27A (IntAct/BioGRID) [PMID 28514442, 33961781]; RRP8 (IntAct/BioGRID) [PMID 28514442, 33961781]; SART3 (IntAct/BioGRID) [PMID 32296183]; SOX2 (BioGRID) [PMID 34732716]; SSX2IP (BioGRID) [PMID 21516116]; SURF6 (BioGRID) [PMID 33961781]; TRIM41 (IntAct/BioGRID) [PMID 32296183]; U2AF2 (IntAct/BioGRID) [PMID 32296183]; WDR36 (IntAct/BioGRID) [PMID 28514442, 33961781]; ZBTB24 (IntAct/BioGRID) [PMID 28514442, 32296183, 33961781]; ZBTB9 (IntAct/BioGRID) [PMID 32296183]; ZFP2 (IntAct/BioGRID) [PMID 28514442, 33961781]; ZFP62 (IntAct/BioGRID) [PMID 28514442, 33961781]; ZGPAT (IntAct/BioGRID) [PMID 32296183]; ZNF184 (IntAct/BioGRID) [PMID 28514442, 33961781]; ZNF22 (IntAct/BioGRID) [PMID 28514442, 33961781]; ZNF354A (IntAct/BioGRID) [PMID 28514442, 33961781]; ZNF417 (IntAct/BioGRID) [PMID 32296183]; ZNF445 (IntAct/BioGRID) [PMID 28514442]; ZNF497 (IntAct/BioGRID) [PMID 32296183]; ZNF512 (BioGRID) [PMID 33961781]; ZNF524 (IntAct/BioGRID) [PMID 32296183]; ZNF648 (IntAct/BioGRID) [PMID 32296183].
ZNF71 interacts with ZNF7 (IntAct/BioGRID) [PMID 28514442]; ZNF70 (IntAct/BioGRID) [PMID 28514442, 33961781]; ZNF75A (IntAct/BioGRID) [PMID 28514442, 33961781]; ZNF792 (IntAct/BioGRID) [PMID 32296183]; ZNF835 (IntAct/BioGRID) [PMID 32296183].